Organism: Homo sapiens
Source: ChEA3 tissue library, adipose
Content: genes co-expressed with the factor in samples of this tissue

Co-expressed genes (300):
ZMYND11, CCNT2, FBXO3, AFTPH, TAPT1, CEP57, METTL14, MTF2, SF3B1, CEP120, YTHDC1, GGNBP2, ATF2, RNF146, RBM39, CASD1, KBTBD2, RBM26, PCMTD1, KRIT1, HBP1, ZDHHC17, PHF10, SRSF10, OSBPL9,
PRP4K, BNIP2, FBXL3, SACM1L, THOC1, PLEKHF2, ZNF24, LUC7L2, SENP6, SLU7, TAF9B, PAPOLA, ANAPC4, CRBN, HNRNPH1, THAP12, SMARCE1, PAFAH1B1, TIA1, PPM1A, USPL1, USP12, MFSD8, HMGB1, RNF38,
SEPSECS, TRMT13, RYK, CPSF6, FAR1, CREBZF, CEPT1, ZRANB2, IGIP, ZC3H11A, GABPA, RAP1B, MBNL2, AGTPBP1, PCMTD2, TMEM168, MSANTD2, TENT2, IQCB1, FBXO11, MBNL1, PPP2R5C, ZBTB33, ZNF10, NR2C1,
ZNF25, MBTD1, MAPK8, ZBTB14, PAXBP1, TBC1D15, CNBP, SMAD4, RNF138, CLDND1, OXR1, KMT5B, SRSF11, TOP2B, CSDE1, PNRC2, KAT2B, SKAP2, ZNF84, ARGLU1, PPP4R3B, FYRD1, UFL1, ERCC5, CGGBP1,
WAC, ZBTB26, ZNF326, DPP8, CAB39, RSBN1, IKZF5, ABI1, CD2AP, CREBL2, ZNF33A, MEF2A, THUMPD1, LSM14A, FCHO2, WWP1, RSRC2, YTHDC2, RASA2, MATR3, C6orf62, LRRCC1, SNRNP48, PKN2, C11orf58,
PRKAR1A, ANKRD49, KATNBL1, PUM2, MORF4L1, SRSF5, RNF19A, DCUN1D4, AP1S2, LUC7L3, CD46, BTAF1, SEPTIN7, SERINC1, ZDHHC21, CCDC50, HNRNPH2, PNISR, CAPZA2, TMEM167B, PTBP2, ZMAT1, MARCHF7, EMC2, CPNE8,
NR1D2, FANCL, PPWD1, NUP54, POLI, PPP1CC, ATG14, VPS54, TTC14, EIF5, ZDHHC6, FHIP2A, CLK1, CEBPG, PRPF38B, PICALM, RELCH, DMTF1, ACBD5, OGT, ZMYM6, UBL3, ANGEL2, GPCPD1, PCNP,
SELENOP, TTC33, BCLAF1, REV1, HECA, ODR4, ATP8A1, U2SURP, STX7, SMC3, CCDC39, ZNF204P, UBXN4, PPP1CB, WSB1, SNX5, RNF13, TTF1, EIF4E3, SREK1IP1, CCDC82, PDIK1L, RIOK3, ZFAND1, N4BP2L1,
VAMP4, RAB14, ZNF224, DHX40, ARL15, SFPQ, SP3, TM9SF3, TRAPPC6B, TMEM50B, UPF3B, USP1, ANKRD10, UBA2, RABL3, FGL2, SLAIN2, SENP7, FOXN2, TTC32, PPP4R3A, WBP4, FYTTD1, ZNF540, CALM2,
CMPK1, SMNDC1, PSMC6, APPL1, SNX4, ARHGAP19, CCDC174, CCNI, PRPF40A, ZBTB1, RBBP6, UBE2B, KLHL23, TSPAN12, NR3C1, FAM107B, ELF2, RPS6KB1, TAB2, KLF3, H3-3A, PJA2, TSN, ENPP4, H2AZ2,
DDX59, PPP6C, DDX17, TUBE1, USP47, AIDA, RAB33B, HNRNPA2B1, TSPAN2, FAM8A1, CERT1, RNF139, ZNF181, LMBRD1, FRA10AC1, PPP3R1, ATP6V1C1, ZNF441, KTN1, HNRNPH3, NAA16, SLC25A27, SPAG9, ZNF700, DDX42,
ADGRL4, SLK, PLSCR4, ZBTB44, RCOR3, TTC19, PCF11, ZNF449, ZNF182, MYNN, RMND5A, RPL22, DYNC1LI2, SLC25A36, LRRC70, ZC3H7A, BMI1, KLHDC1, ZNF350, PTPN2, ING3, PELI2, RNF180, FUBP1, SEC62

Transcription factor: GPBP1 (GC-rich promoter binding protein 1)
